retinitis pigmentosa 41
Drosophila melanogaster, Alliance of Genome Resources disease annotations

A retinitis pigmentosa that has material basis in mutation in the PROM1 gene on chromosome 4p15.

Identifier: DOID:0110376
Synonyms: Retinal Degeneration, Autosomal Recessive, Prominin-Related; RP41
Parent terms: is a autosomal recessive disease; is a retinitis pigmentosa
Evidence codes: IEA electronic annotation

Associated genes (3):
- CG45067 (uncharacterized protein): implicated via orthology, IEA based on PROM1 (Hsa), Prom1 (Mmu)
- promL (prominin-like): implicated via orthology, IEA based on PROM1 (Hsa), Prom1 (Mmu)
- prom (prominin): implicated via orthology, IEA based on Prom1 (Mmu)
